positive regulation of cardiac muscle fiber development
Bos taurus, Gene Ontology annotations

Any process that activates, maintains or increases the frequency, rate or extent of cardiac muscle fiber development.

Identifier: GO:0055020
Synonyms: positive regulation of cardiac muscle fibre development; positive regulation of heart muscle fiber development; up regulation of cardiac muscle fiber development; up-regulation of cardiac muscle fiber development; upregulation of cardiac muscle fiber development
Parent terms: is a positive regulation of cell development; is a regulation of cardiac muscle fiber development; is a positive regulation of cardiac muscle cell differentiation
Regulates: positively regulates cardiac muscle cell development
Aspect: biological process
Evidence codes: IEA electronic annotation; ISS sequence or structural similarity

Genes annotated directly (1):
- BMP4 (bone morphogenetic protein 4): involved in, IEA; ISS
